Organism: Danio rerio
Source: Gene Ontology annotations
Aspect: cellular component
Evidence codes: IBA biological aspect of ancestor

Genes annotated directly (1):
- wdr18 (WD repeat domain 18): part of, IBA

GO term: rixosome complex
A conserved RNA endonuclease complex required for spreading and epigenetic inheritance of heterochromatin. The rixosome contains six unique subunits: three structural subunits (Crb3, Rix1, and Ipi1) which form the core of the complex, and three catalytic subunits (the endonuclease Las1, the polynucleotide kinase Grc3, and the AAA-type ATPase Mdn1), which are involved in the processing of ribosomal RNA precursors. All subunits are essential for viability and are conserved from yeast to mammals, including humans.
Identifier: GO:0120330
Parent terms: is a endoribonuclease complex
